Gene list: PMC2662697__F6
Species: Homo sapiens
Database: Harmonizome dataset PFOCR Pathway Figure Associations 2023
Description: Chlamydia pneumoniae-Induced Foam Cell Formation Requires MyD88 Dependent and Independent Signaling and is Reciprocally Modulated by LXR Activation (Pathway Figure Optical Character Recognition, )
Study: PMC2662697
Link: https://pfocr.wikipathways.org/figures/PMC2662697__F6.html
Set type: pathway

Genes (7):
- CD14 (CD14 molecule)
- TLR2 (toll like receptor 2)
- CD36 (CD36 molecule (CD36 blood group))
- MYD88 (MYD88 innate immune signal transduction adaptor)
- IRF3 (interferon regulatory factor 3)
- ABCA1 (ATP binding cassette subfamily A member 1)
- TLR4 (toll like receptor 4)
